Insulin-dependent diabetes mellitus secretory diarrhea syndrome
Homo sapiens, Enrichr library DisGeNET

Set type: genes associated with a disease
Resource: https://www.disgenet.org

Genes (12):
- CTLA4 (cytotoxic T-lymphocyte associated protein 4)
- FOXP3 (forkhead box P3)
- HPGDS (hematopoietic prostaglandin D synthase)
- IL10 (interleukin 10)
- IL2 (interleukin 2)
- IL2RA (interleukin 2 receptor subunit alpha)
- IL2RG (interleukin 2 receptor subunit gamma)
- IL7R (interleukin 7 receptor)
- ISG20 (interferon stimulated exonuclease gene 20)
- NUDT10 (nudix hydrolase 10)
- USH1C (USH1 protein network component harmonin)
- WAS (WASP actin nucleation promoting factor)
